G3bp2
Mus musculus, miEAA, miRTarBase mature

microRNAs (6):
mmu-miR-129-5p, mmu-miR-3074-2-3p, mmu-miR-3087-3p, mmu-miR-324-3p, mmu-miR-340-5p, mmu-miR-5101
